ZFP30 (ZFP30 zinc finger protein)
Homo sapiens, ChEA3 tissue library, osteoblast

Content: genes co-expressed with the factor in samples of this tissue

Co-expressed genes (300):
ZYG11B RO60 MYO9A TAOK1 ZBTB41 RBM12B TMTC3 ZNF148 FER MED13 CEP350 LNPEP MIB1 TRIM13 FRS2 DENND4C GPATCH2L USP34 RAP2A PTAR1 CASD1 BRWD1 SKIC3 HOOK3 INO80D
MAP3K2 HECTD1 EXOC8 CUL5 ATG2B ZNF221 DMXL1 ARFGEF1 ZNF708 THUMPD1 ARID2 PCNX1 MKLN1 BNIP2 CHD9 ZNF780B USP24 ZNF570 KMT2C NUFIP2 CRYBG3 HAPSTR1 TRAPPC8 TOGARAM1 SETX
HACE1 BTBD7 DENND1B TNKS TNKS2 SBNO1 PIKFYVE MICU3 WASHC4 SMAD5 SHPRH UBR2 ATAD2B ASH1L USP9X ACAP2 TET2 DNAJC13 ZNF623 RANBP2 RLIM SLK MAN1A2 KDM5A REST
SMG1 ALMS1 LRRC58 XRN1 FBXL4 ZNF573 ZNF81 ZSCAN20 ZNF616 FAT1 ZNF407 RAB3GAP2 LINS1 PHF20L1 ZNF518A SLC30A7 ZMYM4 BRD10 VCPIP1 LCA5 BIRC6 LEMD3 RP11-113D6.10 RICTOR ZBTB10
ZZZ3 ZNF652 SNX13 MTMR7 IQGAP1 DMXL2 ATP7A ELK4 COP1 TDRD3 VPS50 KLHL9 ATL3 TMEM106B ZNF813 ANKIB1 RP11-484L7.2 ZNF555 JMJD1C USP38 ZBTB37 ZMYM2 ANKRD12 UBR5 N4BP2
HEATR5B BLTP1 DICER1 ZXDB ZNF624 ERCC6L2 DDI2 MGA HERC1 SLC25A46 ZNF780A ESYT2 ZNF14 AKAP9 PHC3 CLTC PYGO1 ZNF292 ZNF845 CAMSAP2 ZNF776 WDR7 TECRL UBE3A SYNE1
ZNF322 APPL1 ZBED6 TRAPPC11 ANKRD50 PIK3C2A DDX6 PDS5A SPAG9 FRYL ANKRD36 VPS13D TTC3 SIKE1 UBE4A ZNF644 HIPK3 TMED7 CACUL1 NAA30 ZNF354C USF3 NTAN1P2 WDFY3 ATM
ZC3H11A SLC39A9 RALGAPA1 NBAS PPP3CA EXOC5 GSK3B ASB7 SMAD4 PRDM10 ATF2 CEP85L TENT2 KIF27 DDHD1 GAPVD1 HSPE1P26 MON2 BRAF ARL5A ZSCAN23 RIF1 TRIP12 ZNF252P RLF
CPLANE1 CSNK1A1 RUFY2 DNAJC3 PGGT1B LRIG2 UBR1 TMX2P1 ZNF236 RELCH USP45 BMPR1A GTF2A1 RAB11FIP2 SMARCAD1 LTN1 ZNF136 STAM2 ARHGAP12 SP3 HYCC2 CSNK1G3 SOCS6 RSBN1 OTULIN
POFUT3 MTDH ZBTB1 ARIH1 UBR3 RNF180 USP47 PPM1A PPIP5K2 VPS13B TXNRD3 IFT70B KCNIP4 ZBTB11 MORC3 UFL1 RB1CC1 LCOR SPG11 ZNF12 BAG5 CAND1 BCAT1 STT3B ZBTB14
ZNF836 HCFC2 ZNF491 HMBOX1 ASCC3 PLEKHM3 NCOA2 SCAPER ZNF808 ZNF800 NHLRC2 TMCC1 ZC2HC1A FNDC3B GNA13 ZNF615 AHNAK CHM ANKRD36C FMO5 RESF1 CSDE1 TULP4 CHIC1 LRBA
ANGEL2 CAMK2D MIER1 AC000367.1 ADGB ZNF441 RP11-701H24.9 DPP8 RAB33B ZNF658 DNAJB14 SLC12A2 VPS13C KIDINS220 TET1 GCSAML OSBPL8 STAG1 SOS2 NRIP1 OXR1 FBXO28 S100PBP PRR14L PURA
